Organism: Homo sapiens
Source: Enrichr library Rummagene signatures
Set type: gene sets mined from supplementary tables of open-access papers
Resource: https://rummagene.com/

Labelled up (353):
ACLY, ACSS2, ACTB, ACTG1, AGAP3, AGPS, AHR, AKAP13, AKR1C1, AKR1C2, AKR1C3, AKR1C4, AKR1D1, ALDH3B1, ALDOA, ALG9, ALOX5, AMACR, AMPD3, ANTXR1, APBB1IP, APEX1, ARF5, ARHGDIA, ARHGDIB,
ARPC1B, ATG7, BCL2, BLM, BLVRA, BMS1, BUD31, CAD, CAMK1D, CAMP, CAPN1, CASC3, CASP1, CD63, CDC23, CDK9, CDS2, CETN2, CHMP4B, CHMP4BP1, CKAP4, CMAS, CNOT7, CNOT9, COLGALT1,
CORO1A, CRYAB, CSK, CTNNBL1, CTSD, CTSG, CTSZ, CYBB, DCAF1, DCK, DCP1A, DCTPP1, DDB2, DDX5, DHX15, DHX38, DHX58, DIS3, DKC1, DNAJC1, DNM1, DPYD, DPYSL5, DSC2, DUSP3,
DVL2, EDC4, EEF2, EFTUD2, EGFR, EIF4A1, ELANE, ELOVL1, ENO2, ERO1A, ETV6, EVL, EWSR1, EXOSC1, FAU, FCER1G, FCGR3A, FCGR3B, FERMT3, FGF2, FHL1, FLOT1, FLOT2, FUT8, GAA,
GALNT11, GALNT4, GAR1, GBP1, GBP2, GBP3, GTF2E1, GTF2I, GUCY1A1, GUCY1B1, H2AC25, H2AC4, H2AC8, H2AX, H2AZ2, H3C13, H3C14, H3C15, HDAC2, HK3, HLA-DMB, HLA-DQB1, HLA-DQB2, HLA-DRA, HMGA2,
HMGB1, HNRNPA1, HNRNPA1L2, HNRNPA1L3, HNRNPC, HNRNPCL1, HNRNPCL2, HNRNPCL4, HNRNPM, HNRNPU, IFI30, IL18, IL4I1, IRF5, ITGA3, ITGAL, ITGAM, ITGAX, ITGB2, ITGB4, ITGB5, ITGB8, ITPR3, JAK1, JUNB,
KDM3B, KPNB1, KRT18, LBR, LCP2, LIG3, LIPA, LMNA, LMNB1, LPCAT1, LRRK2, LSM4, LSM5, LSM6, LSP1, LYN, MACROH2A1, MACROH2A2, MAML1, MAP2K6, MAP3K5, MAPKAPK3, MARCKS, MAX, MBOAT7,
MCM2, MCM3, MCM6, MCU, MET, MID1, MMP9, MPG, MPO, MSI2, MYO1D, MYO1F, MYO5B, NAMPT, NCEH1, NCF4, NCKAP1L, NHP2, NLGN2, NNMT, NOP56, NOP58, NTHL1, NUCLEOLIN, OAS3,
OGT, P4HB, PAPOLA, PARP4, PBRM1, PCBP2, PCNA, PCYT1A, PDGFA, PDIA4, PFKP, PFN1, PGM2L1, PIGR, PKM, PLCD3, PLD3, PLOD2, PLOD3, PLXNA1, PML, POC1B-GALNT4, POLR2E, POLR3B, PPID,
PPIL2, PPIP5K1, PPT1, PRMT1, PRPF38B, PRPF6, PSMB10, PSMB9, PTPN1, PTPN6, PTPRC, PYCARD, PYGB, PYGL, RAB11FIP2, RAB31, RAB3D, RB1, RBBP4, RBM28, RBMX, RFX5, RHEB, RMI2, RPA1,
RPL11, RPL23A, RPL26, RPL26L1, RPL27, RPL28, RPL29, RPL31, RPL32, RPL36A, RPL4, RPL6, RPLP0, RPLP0P6, RPLP1, RPLP2, RPS15, RPS24, RPS5, RPS9, RUVBL1, S100A8, S100A9, SAE1, SAMHD1,
SCIN, SEC24D, SEPTIN11, SEPTIN7, SEPTIN9, SERPINB9, SF3B3, SF3B4, SF3B5, SF3B6, SFN, SIPA1, SIRPA, SLC27A3, SMAD5, SMARCD1, SNRPD3, SNU13, SOAT1, SP100, SPTLC1, SRPRA, SRRM1, SRSF1, SRSF2,
SRSF3, SRSF9, SSH3, STAT1, STAT6, STK3, STK4, STT3B, SUMO1, TAP1, TAP2, TAPBP, TAX1BP1, TBXAS1, TCOF1, TFRC, TGM2, THOC3, TKT, TMSB4X, TNFRSF12A, TOP2B, TPK1, TRAF2, TRAM1,
TRIM25, TRRAP, TUBB, TUBB3, TUBB4A, TUBB6, TXNDC12, TXNIP, TYMP, U2AF2, UBA3, UBE2I, VAV1, VKORC1, WDR33, XPC, XPO5, XRCC1, XRCC5, XRCC6, YBX3, YWHAE, YWHAG, YWHAH, YWHAQ,
YWHAZ, ZMAT2, ZNF768

Set: PMC10358203-CAM4-12-14851-s006.xlsx-Up Pathway2Protein-Gene Name
Study: PMC10358203
